Organism: Homo sapiens
Source: miEAA, miRTarBase mature

microRNAs (72):
hsa-miR-7110-3p, hsa-miR-8485, hsa-miR-6881-3p, hsa-miR-4768-5p, hsa-miR-216b-3p, hsa-miR-603, hsa-miR-103a-3p, hsa-miR-6503-5p, hsa-miR-4680-3p, hsa-miR-4427, hsa-miR-195-5p, hsa-miR-128-3p, hsa-miR-6814-5p, hsa-miR-6753-3p, hsa-miR-3124-3p, hsa-miR-1182, hsa-miR-6131, hsa-miR-3914, hsa-miR-5187-3p, hsa-miR-4422, hsa-miR-342-3p, hsa-miR-301b-5p, hsa-miR-4639-3p, hsa-miR-3934-5p, hsa-miR-877-3p,
hsa-miR-4328, hsa-miR-6835-3p, hsa-miR-16-5p, hsa-miR-4524a-3p, hsa-miR-424-5p, hsa-miR-4653-5p, hsa-miR-651-5p, hsa-miR-6838-5p, hsa-miR-124-5p, hsa-miR-1299, hsa-miR-6873-3p, hsa-miR-7107-3p, hsa-miR-3663-5p, hsa-miR-139-5p, hsa-miR-15b-5p, hsa-miR-9-3p, hsa-miR-4527, hsa-miR-3155b, hsa-miR-497-5p, hsa-miR-5585-3p, hsa-miR-875-3p, hsa-miR-570-3p, hsa-miR-6833-3p, hsa-miR-6817-3p, hsa-miR-484,
hsa-miR-3155a, hsa-miR-6780a-3p, hsa-miR-301a-5p, hsa-miR-6826-5p, hsa-miR-6809-3p, hsa-miR-744-5p, hsa-miR-4778-3p, hsa-miR-1178-3p, hsa-miR-6128, hsa-miR-1236-3p, hsa-miR-130b-5p, hsa-miR-4781-3p, hsa-miR-4524b-3p, hsa-miR-146a-3p, hsa-miR-15a-5p, hsa-miR-7111-3p, hsa-miR-3921, hsa-miR-5003-3p, hsa-miR-6875-3p, hsa-miR-6515-3p, hsa-miR-3934-3p, hsa-miR-552-3p

microRNA set: PAGR1
